# mRNA_EED_19796622

Organism: Homo sapiens
Source: Harmonizome dataset ESCAPE Omics Signatures of Genes and Proteins for Stem Cells
Set type: PubMedID
Association: gene-PubMedID associations by PubMedID of publication reporting gene signature
Measurement: association by data aggregation

Positive association (75):
ADIPOQ ALDH1A3 ALPG AMY2A AQP8 ARAP2 ARHGAP31 C17orf58 CCER1 CD300C CILP CLSTN2 CPLX2 CREB3L3 CTHRC1 CUBN DAAM2 DLX5 DUOX2 DUSP13B EVX2 FOXF2 GCM2 GCNT3 GSTT4
GUCA2A GZMH H2BP2 HBE1 HPX HSH2D HSPB7 IFNB1 IGFBP5 IKZF2 IRF4 KCNF1 KCNS1 LFNG LRRC20 MRGPRE MROH8 MYPN NHERF4 NOSTRIN NPAS2 NTNG1 NUDT2 NXPH1 OLIG3
OR4C11 OR52A1 OR7A5 PBLD PELI3 PHACTR3 PROKR1 PTH1R RAB44 RASD1 RNASE2 RNASEL RPE65 RWDD1 SERPINA1 SLC25A53 SLC34A2 SLC6A5 ST6GALNAC5 TBC1D21 TEX55 TFEC TMEM132D TMEM139 TRIM29

Negative association (92):
- GNGT1 (G protein subunit gamma transducin 1)
- THBD (thrombomodulin)
- HABP2 (hyaluronan binding protein 2)
- SEMA5A (semaphorin 5A)
- SCUBE1 (signal peptide, CUB domain and EGF like domain containing 1)
- PAPSS2 (3'-phosphoadenosine 5'-phosphosulfate synthase 2)
- CNIH3 (cornichon family AMPA receptor auxiliary protein 3)
- MGAT4C (MGAT4 family member C)
- LCE3C (late cornified envelope 3C)
- TAAR2 (trace amine associated receptor 2)
- SPARCL1 (SPARC like 1)
- PPP3R2 (protein phosphatase 3 regulatory subunit B, beta)
- SH2D4A (SH2 domain containing 4A)
- GARIN5B (golgi associated RAB2 interactor family member 5B)
- INHA (inhibin subunit alpha)
- FOXD4 (forkhead box D4)
- FXYD1 (FXYD domain containing ion transport regulator 1)
- MFRP (membrane frizzled-related protein)
- GLRB (glycine receptor beta)
- KRT27 (keratin 27)
- CD83 (CD83 molecule)
- WFIKKN1 (WAP, follistatin/kazal, immunoglobulin, kunitz and netrin domain containing 1)
- OR1N2 (olfactory receptor family 1 subfamily N member 2)
- ITGAM (integrin subunit alpha M)
- ADGRG4 (adhesion G protein-coupled receptor G4)
- SYTL4 (synaptotagmin like 4)
- DLX6 (distal-less homeobox 6)
- CXCL11 (C-X-C motif chemokine ligand 11)
- SFRP5 (secreted frizzled related protein 5)
- HTR3A (5-hydroxytryptamine receptor 3A)
- RLN3 (relaxin 3)
- HIGD1B (HIG1 hypoxia inducible domain family member 1B)
- TFPI2 (tissue factor pathway inhibitor 2)
- LSAMP (limbic system associated membrane protein)
- CBLN2 (cerebellin 2 precursor)
- FBXO43 (F-box protein 43)
- CDC14A (cell division cycle 14A)
- SEMA3A (semaphorin 3A)
- CNKSR2 (connector enhancer of kinase suppressor of Ras 2)
- EVX1 (even-skipped homeobox 1)
- CNTNAP3 (contactin associated protein family member 3)
- PDE5A (phosphodiesterase 5A)
- IRF7 (interferon regulatory factor 7)
- ADGRG2 (adhesion G protein-coupled receptor G2)
- RASSF8 (Ras association domain family member 8)
- RFT1 (RFT1 glycolipid translocator homolog)
- KLK13 (kallikrein related peptidase 13)
- HOXD1 (homeobox D1)
- C8A (complement C8 alpha chain)
- TMEM213 (transmembrane protein 213)
- FLT4 (fms related receptor tyrosine kinase 4)
- DEFA5 (defensin alpha 5)
- PPP1R26 (protein phosphatase 1 regulatory subunit 26)
- APBA1 (amyloid beta precursor protein binding family A member 1)
- WFDC9 (WAP four-disulfide core domain 9)
- SLC35F4 (solute carrier family 35 member F4)
- SGMS2 (sphingomyelin synthase 2)
- CHCT1 (CHD1 helical C-terminal domain containing 1)
- LHX3 (LIM homeobox 3)
- DSC2 (desmocollin 2)
- SLC30A10 (solute carrier family 30 member 10)
- SLC15A2 (solute carrier family 15 member 2)
- KCNH1 (potassium voltage-gated channel subfamily H member 1)
- GABRR3 (gamma-aminobutyric acid type A receptor subunit rho3)
- REG1A (regenerating family member 1 alpha)
- UBTFL1 (upstream binding transcription factor like 1)
- CYP26B1 (cytochrome P450 family 26 subfamily B member 1)
- GPR17 (G protein-coupled receptor 17)
- LINGO4 (leucine rich repeat and Ig domain containing 4)
- KCNQ1OT1 (KCNQ1 opposite strand/antisense transcript 1)
- VTCN1 (V-set domain containing T cell activation inhibitor 1)
- OR4C13 (olfactory receptor family 4 subfamily C member 13)
- NOL10 (nucleolar protein 10)
- CHP2 (calcineurin like EF-hand protein 2)
- MFAP2 (microfibril associated protein 2)
- GABRA1 (gamma-aminobutyric acid type A receptor subunit alpha1)
- COLGALT2 (collagen beta(1-O)galactosyltransferase 2)
- OR2AG2 (olfactory receptor family 2 subfamily AG member 2)
- DENND3 (DENN domain containing 3)
- CCDC28A (coiled-coil domain containing 28A)
- EFCAB11 (EF-hand calcium binding domain 11)
- HNMT (histamine N-methyltransferase)
- KCNG1 (potassium voltage-gated channel modifier subfamily G member 1)
- ZIC4 (Zic family zinc finger 4)
- KCNRG (potassium channel regulator)
- DACH1 (dachshund family transcription factor 1)
- TMEM217 (transmembrane protein 217)
- PPP1R36 (protein phosphatase 1 regulatory subunit 36)
- GJA3 (gap junction protein alpha 3)
- ARHGAP6 (Rho GTPase activating protein 6)
- FRRS1L (ferric chelate reductase 1 like)
- TEX12 (testis expressed 12)

Study: PMID:19796622
